Gene set: Amino Acid metabolism Mus musculus WP662
Species: Mus musculus
Database: Enrichr library WikiPathways 2016
Set type: genes taking part in a curated pathway
Resource: http://www.wikipathways.org/index.php/Download_Pathways

Genes (92):
- G6pc2 (glucose-6-phosphatase, catalytic, 2)
- fh (fetal hematoma)
- Got2 (glutamatic-oxaloacetic transaminase 2, mitochondrial)
- Aldh7a1 (aldehyde dehydrogenase family 7, member A1)
- Bhmt (betaine-homocysteine methyltransferase)
- Acadm (acyl-Coenzyme A dehydrogenase, medium chain)
- Hibch (3-hydroxyisobutyryl-Coenzyme A hydrolase)
- Hdc (histidine decarboxylase)
- Pnmt (phenylethanolamine-N-methyltransferase)
- Sdha (succinate dehydrogenase complex, subunit A, flavoprotein (Fp))
- Th (tyrosine hydroxylase)
- Aco2 (aconitase 2, mitochondrial)
- Glud1 (glutamate dehydrogenase 1)
- Acaa1a (acetyl-Coenzyme A acyltransferase 1A)
- ADH1C
- Tpo (thyroid peroxidase)
- Ehhadh (enoyl-Coenzyme A, hydratase/3-hydroxyacyl Coenzyme A dehydrogenase)
- Ldha (lactate dehydrogenase A)
- Bcat1 (branched chain aminotransferase 1, cytosolic)
- Ddc (dopa decarboxylase)
- Arg1 (arginase, liver)
- Tdo2 (tryptophan 2,3-dioxygenase)
- Tph1 (tryptophan hydroxylase 1)
- Gss (glutathione synthetase)
- Eprs1 (glutamyl-prolyl-tRNA synthetase 1)
- Gsr (glutathione reductase)
- Asl (argininosuccinate lyase)
- Hmgcs2 (3-hydroxy-3-methylglutaryl-Coenzyme A synthase 2)
- Aldh1a1 (aldehyde dehydrogenase family 1, subfamily A1)
- Asns (asparagine synthetase)
- Acss1 (acyl-CoA synthetase short-chain family member 1)
- Gls (glutaminase)
- Cs (citrate synthase)
- Maoa (monoamine oxidase A)
- Otc (ornithine transcarbamylase)
- Idh1 (isocitrate dehydrogenase 1 (NADP+), soluble)
- Sds (serine dehydratase)
- Cps1 (carbamoyl-phosphate synthetase 1)
- Srm (spermidine synthase)
- Mars2 (methionine-tRNA synthetase 2 (mitochondrial))
- Ftcd (formiminotransferase cyclodeaminase)
- Wars1 (tryptophanyl-tRNA synthetase1)
- Ppm1l (protein phosphatase 1 (formerly 2C)-like)
- Glul (glutamate-ammonia ligase)
- Iars1 (isoleucyl-tRNA synthetase 1)
- Dld (dihydrolipoamide dehydrogenase)
- Sdhd (succinate dehydrogenase complex, subunit D, integral membrane protein)
- Adh4 (alcohol dehydrogenase 4 (class II), pi polypeptide)
- Hal (histidine ammonia lyase)
- Farsb (phenylalanyl-tRNA synthetase, beta subunit)
- Mdh1 (malate dehydrogenase 1, NAD (soluble))
- Gpt2 (glutamic pyruvate transaminase (alanine aminotransferase) 2)
- Oat (ornithine aminotransferase)
- Fah (fumarylacetoacetate hydrolase)
- Hnmt (histamine N-methyltransferase)
- Hadh (hydroxyacyl-Coenzyme A dehydrogenase)
- Auh (AU RNA binding protein/enoyl-coenzyme A hydratase)
- Pkm (pyruvate kinase, muscle)
- Sms (spermine synthase)
- Hmgcl (3-hydroxy-3-methylglutaryl-Coenzyme A lyase)
- Suclg1 (succinate-CoA ligase, GDP-forming, alpha subunit)
- Tat (tyrosine aminotransferase)
- Got1 (glutamic-oxaloacetic transaminase 1, soluble)
- Cth (cystathionine gamma lyase)
- Pycr1 (pyrroline-5-carboxylate reductase 1)
- Adh7 (alcohol dehydrogenase 7 (class IV), mu or sigma polypeptide)
- Cad (carbamoyl-phosphate synthetase 2, aspartate transcarbamylase, and dihydroorotase)
- Ogdh (oxoglutarate (alpha-ketoglutarate) dehydrogenase (lipoamide))
- Adh5 (alcohol dehydrogenase 5 (class III), chi polypeptide)
- Rars1 (arginyl-tRNA synthetase 1)
- P4ha2 (procollagen-proline, 2-oxoglutarate 4-dioxygenase (proline 4-hydroxylase), alpha II polypeptide)
- Dbh (dopamine beta hydroxylase)
- Mdh2 (malate dehydrogenase 2, NAD (mitochondrial))
- Pck1 (phosphoenolpyruvate carboxykinase 1, cytosolic)
- Dlst (dihydrolipoamide S-succinyltransferase)
- Pdha1 (pyruvate dehydrogenase E1 alpha 1)
- Mpst (mercaptopyruvate sulfurtransferase)
- Aldh18a1 (aldehyde dehydrogenase 18 family, member A1)
- Pdhx (pyruvate dehydrogenase complex, component X)
- Vars1 (valyl-tRNA synthetase 1)
- Odc1 (ornithine decarboxylase, structural 1)
- Acly (ATP citrate lyase)
- pc (phocomelic)
- Pdk4 (pyruvate dehydrogenase kinase, isoenzyme 4)
- Mccc1 (methylcrotonoyl-Coenzyme A carboxylase 1 (alpha))
- Ass1 (argininosuccinate synthetase 1)
- Aoc3 (amine oxidase, copper containing 3)
- Lars2 (leucyl-tRNA synthetase, mitochondrial)
- Mmut (methylmalonyl-Coenzyme A mutase)
- Arg2 (arginase type II)
- Gclm (glutamate-cysteine ligase, modifier subunit)
- Hibadh (3-hydroxyisobutyrate dehydrogenase)
